# TG(22:2(13Z,16Z)/22:6(4Z,7Z,10Z,13Z,16Z,19Z)/22:5(4Z,7Z,10Z,13Z,16Z))

Organism: Homo sapiens
Source: Harmonizome dataset HMDB Metabolites of Enzymes
Set type: metabolite
Association: protein-metabolite associations by manual literature curation
Measurement: association by literature curation

Genes (34):
APOA1 APOA4 APOA5 APOB APOC3 APOE CD36 CEL CES1 CETP CPT1A CPT1B CPT2 DGAT1 DGAT2 LIPA LIPC LIPE LIPF LIPG LPL MGLL MOGAT1 MOGAT2 MOGAT3
MTTP P4HB PLB1 PNLIP PNLIPRP1 PNLIPRP2 PNPLA3 PNPLA4 SLC27A1

Link: http://www.hmdb.ca/metabolites/HMDB54623
